# Premature Birth

Organism: Rattus norvegicus
Source: Rat Genome Database disease ontology annotations
Evidence codes: ISO sequence orthology

CHILDBIRTH before 37 weeks of PREGNANCY (259 days from the first day of the mother's last menstrual period, or 245 days after FERTILIZATION).

Genes annotated directly (235):
- Abca4: ISO from ClinVar PMID:10413692
- Abcc2: ISO from ClinVar PMID:16549534
- Abcc8: ISO from ClinVar PMID:10204114
- Abcc9: ISO from ClinVar PMID:22608503
- Abl1: ISO from ClinVar PMID:20841568
- Acadm: ISO from ClinVar PMID:11346377
- Acads (acyl-CoA dehydrogenase short chain): ISO from ClinVar PMID:19800078
- Acan: ISO from ClinVar PMID:16080123
- Acta2: ISO from ClinVar PMID:25741868
- Adamts2: ISO from ClinVar PMID:28492532
- Aldh18a1: ISO from ClinVar PMID:28492532
- Alms1: ISO from ClinVar PMID:25741868
- Amer1: ISO from ClinVar PMID:19079258
- Arsa: ISO from ClinVar PMID:15026521
- Ass1: ISO from ClinVar PMID:11941481
- Asxl2: ISO from ClinVar PMID:27693232
- Atad3a: ISO from ClinVar PMID:33023636
- Atp1a3: ISO from ClinVar PMID:25741868
- Atp7a: ISO from ClinVar PMID:28492532
- Atp7b: ISO from ClinVar PMID:10453196
- Atrx: ISO from ClinVar PMID:10632111
- B4galt7: ISO from ClinVar PMID:28492532
- Bche: ISO from ClinVar PMID:10446378
- Bicd2: ISO from ClinVar PMID:23664116
- Blm: ISO from ClinVar PMID:17576681
- Braf: ISO from ClinVar PMID:16439621
- C1h19orf12: ISO from ClinVar PMID:25741868
- Capn1: ISO from ClinVar PMID:17576681
- Carmil2: ISO from ClinVar PMID:24033266
- Cask (calcium/calmodulin dependent serine protein kinase): ISO from ClinVar PMID:25741868
- Cat: ISO from CTD PMID:26055944
- Cav1 (caveolin 1): ISO from ClinVar PMID:25741868
- Cc2d2a: ISO from ClinVar PMID:16199547
- Cd8a (CD8 subunit alpha): ISO from ClinVar PMID:28492532
- Cdan1 (codanin 1): ISO from ClinVar PMID:25741868
- Cdkl5: ISO from ClinVar PMID:34837432
- Chd2: ISO from ClinVar PMID:23708187
- Chd4: ISO from ClinVar PMID:25741868
- Chd7: ISO from ClinVar PMID:18505430
- Chek2: ISO from ClinVar PMID:10617473
- Chit1: ISO from ClinVar PMID:25741868
- Chrnb2: ISO from ClinVar PMID:26467025
- Cln5: ISO from ClinVar PMID:18414213
- Cln8: ISO from ClinVar PMID:10861296
- Cntnap1: ISO from ClinVar PMID:25741868
- Coasy (Coenzyme A synthase): ISO from ClinVar PMID:25741868
- Col11a1: ISO from ClinVar PMID:25741868
- Col1a1: ISO from ClinVar PMID:25741868
- Col1a2 (collagen type I alpha 2 chain): ISO from ClinVar PMID:11288717
- Col2a1: ISO from ClinVar PMID:17078022
- Col3a1: ISO from ClinVar PMID:25741868
- Col4a1: ISO from ClinVar PMID:25741868
- Col4a5: ISO from ClinVar PMID:10094548
- Col5a1: ISO from ClinVar PMID:19344236
- Col9a3 (collagen type IX alpha 3 chain): ISO from ClinVar PMID:25741868
- Cplane1: ISO from ClinVar PMID:25741868
- Csf2: ISO from CTD PMID:23982189
- Ctnnb1: ISO from ClinVar PMID:23033978
- Cyp21a1: ISO from ClinVar PMID:12213891
- Ddc (dopa decarboxylase): ISO from ClinVar PMID:25001633
- Ddx11: ISO from ClinVar PMID:25741868
- Depdc5: ISO from ClinVar PMID:23542697
- Dhtkd1: ISO from ClinVar PMID:25741868
- Dicer1: ISO from ClinVar PMID:28492532
- Dlat: ISO from ClinVar PMID:28492532
- Dnah11: ISO from ClinVar PMID:25741868
- Dnmt3a: ISO from ClinVar PMID:25741868
- Dock8 (dedicator of cytokinesis 8): ISO from ClinVar PMID:25741868
- Drp2: ISO from ClinVar PMID:25741868
- Dync2i1: ISO from ClinVar PMID:25741868
- Dysf: ISO from ClinVar PMID:28492532
- Eda: ISO from ClinVar PMID:16583127
- Edn1: ISO from CTD PMID:25230003
- Eln: ISO from ClinVar PMID:25741868
- Ep300: ISO from ClinVar PMID:11331617
- Eps8: ISO from ClinVar PMID:25741868
- Fbn1: ISO from ClinVar PMID:25741868
- Fdxr: ISO from ClinVar PMID:25741868
- Fgfr3: ISO from ClinVar PMID:10607835
- Flna: ISO from ClinVar PMID:26404489
- Foxp1: ISO from ClinVar PMID:25741868
- Frmpd4: ISO from ClinVar PMID:25741868
- Fto: ISO PMID:27768255
- Gaa: ISO from ClinVar PMID:18414213
- Gamt (guanidinoacetate N-methyltransferase): ISO from ClinVar PMID:15108290
- Gnao1: ISO from ClinVar PMID:17576681
- Gnaq: ISO from ClinVar PMID:23656586
- Gnas: ISO from ClinVar PMID:11600516
- Gnb5: ISO from ClinVar PMID:25741868
- Grin2b: ISO from ClinVar PMID:25741868
- Gstm1: susceptibility, ISO PMID:22949524
- Gstt1: ISO PMID:18320229 | susceptibility, ISO PMID:22949524
- Gucy2c: ISO from ClinVar PMID:25741868
- H1f4: ISO from ClinVar PMID:25741868
- Hars1: ISO from ClinVar PMID:28492532
- Hprt1: ISO from ClinVar PMID:10737990
- Hsd17b10: ISO from ClinVar PMID:28492532
- Ifnar1: ISO from ClinVar PMID:28492532
- Ifngr2: ISO from CTD PMID:23982189
- Ift74: ISO from ClinVar PMID:25741868
- Ighmbp2: ISO from ClinVar PMID:28492532
- Il12a: ISO from CTD PMID:23982189
- Il13 (interleukin 13): ISO from CTD PMID:23982189
- Il4 (interleukin 4): ISO from CTD PMID:23982189
- Il6: ISO from CTD PMID:26055944
- Inf2: ISO from ClinVar PMID:25741868
- Iqsec2: ISO from ClinVar PMID:28492532
- Jak3: ISO from ClinVar PMID:28492532
- Kank1: ISO from ClinVar PMID:25741868
- Kcnt1: ISO from ClinVar PMID:25741868
- Kdm5c: ISO from ClinVar PMID:25741868
- Loxhd1: ISO from ClinVar PMID:24033266
- Ltbp2: ISO from ClinVar PMID:28492532
- Ltf: ISO from CTD PMID:16640825
- Lztr1: ISO from ClinVar PMID:24362817
- Magel2: ISO from ClinVar PMID:25473036
- Man2b1: ISO from ClinVar PMID:28492532
- Map2k1: ISO from ClinVar PMID:12370306
- Map2k2: ISO from ClinVar PMID:16439621
- Mars1: ISO from ClinVar PMID:24103465
- Mat1a: ISO from ClinVar PMID:28492532
- Mbl2: ISO from CTD PMID:16912583
- Mecp2: ISO from ClinVar PMID:10508514
- Med12: ISO from ClinVar PMID:25741868
- Mefv: ISO from ClinVar PMID:10090880
- Megf8: ISO from ClinVar PMID:25741868
- Mfn2: ISO from ClinVar PMID:28492532
- Micu1: ISO from ClinVar PMID:25741868
- Mmp9: ISO from CTD PMID:24429678
- Mpdz: ISO from ClinVar PMID:28492532
- Msh3: ISO from ClinVar PMID:25741868
- Msh6: ISO from ClinVar PMID:25741868
- mt-Atp6: ISO from ClinVar PMID:25741868
- Mtor: ISO from ClinVar PMID:25741868
- Mycn: ISO from ClinVar PMID:25741868
- Myh13: ISO from ClinVar PMID:25741868
- Myh9: ISO from ClinVar PMID:25741868
- Mylk (myosin light chain kinase): ISO from ClinVar PMID:25741868
- Naa15: ISO from ClinVar PMID:25741868
- Ndufs4: ISO from ClinVar PMID:28492532
- Nexmif: ISO from ClinVar PMID:28492532
- Nf1: ISO from ClinVar PMID:10677298
- Nipbl: ISO from ClinVar PMID:15318302
- Notch1: ISO from ClinVar PMID:25741868
- Notch2: ISO from ClinVar PMID:21378989
- Npc1: ISO from ClinVar PMID:10521290
- Nras (NRAS proto-oncogene, GTPase): ISO from ClinVar PMID:25741868
- Nsdhl: ISO from ClinVar PMID:28492532
- Ogdhl: ISO from ClinVar PMID:25741868
- Ogg1 (8-oxoguanine DNA glycosylase): ISO from CTD PMID:29709520
- Pacs1: ISO from ClinVar PMID:28492532
- Pcgf2 (polycomb group ring finger 2): ISO from ClinVar PMID:25533962
- Pdcd10: ISO from ClinVar PMID:15543491
- Pgap3: ISO from ClinVar PMID:25741868
- Pgf: ISO PMID:20822327; ISO from CTD PMID:40840043
- Phip: ISO from ClinVar PMID:16199547
- Piezo2: ISO from ClinVar PMID:24726473
- Pigl: ISO from ClinVar PMID:25741868
- Pik3cd (phosphatidylinositol-4,5-bisphosphate 3-kinase, catalytic subunit delta): ISO from ClinVar PMID:25741868
- Pik3r2: ISO from ClinVar PMID:28492532
- Plaa: ISO from ClinVar PMID:16199547
- Plekhg5: ISO from ClinVar PMID:28492532
- Pms2: ISO from ClinVar PMID:17576681
- Pold1: ISO from ClinVar PMID:25741868
- Pole: ISO from ClinVar PMID:24033266
- Ppp1r3f: ISO from ClinVar PMID:25741868
- Prmt7: ISO from ClinVar PMID:25741868
- Ptch1: ISO from ClinVar PMID:25741868
- Ptdss1: ISO from ClinVar PMID:28492532
- Ptgs2: ISO from CTD PMID:26055944
- Ptpn11: ISO from ClinVar PMID:11704759
- Pts: ISO from ClinVar PMID:25741868
- Pycr1: ISO from ClinVar PMID:25741868
- Pyroxd1: ISO from ClinVar PMID:28492532
- Rab5b: ISO from ClinVar PMID:25741868
- Raf1: ISO from ClinVar PMID:24033266
- Recql4: ISO from ClinVar PMID:25741868
- Rhoa: ISO from ClinVar PMID:25741868
- Rit1: ISO from ClinVar PMID:25049390
- Rpl11: ISO from ClinVar PMID:19061985
- Rps6ka3: ISO from ClinVar PMID:11180593
- Rtn4ip1: ISO from ClinVar PMID:25741868
- Ryr1: ISO from ClinVar PMID:25741868
- Ryr3: ISO from ClinVar PMID:28492532
- Samd9: ISO from ClinVar PMID:28492532
- Sars2: ISO from ClinVar PMID:25741868
- Scn4a: ISO from ClinVar PMID:1310898
- Scn5a: ISO from ClinVar PMID:12106943
- Set: ISO from ClinVar PMID:25741868
- Sgsh: ISO from ClinVar PMID:25741868
- Sh3bp4: ISO from ClinVar PMID:25741868
- Slc12a1: ISO from ClinVar PMID:19096086
- Slc12a2: ISO from ClinVar PMID:25741868
- Slc22a5: ISO from ClinVar PMID:15714519
- Slc25a12: ISO from ClinVar PMID:28492532
- Slc25a24: ISO from ClinVar PMID:25741868
- Slc26a3: ISO from ClinVar PMID:25741868
- Slc6a1: ISO from ClinVar PMID:22495306
- Slc6a8: ISO from ClinVar PMID:25741868
- Smarca5 (SNF2 related chromatin remodeling ATPase 5): ISO from ClinVar PMID:25741868
- Sod2: ISO from CTD PMID:26055944
- Son: ISO from ClinVar PMID:25741868
- Sos1: ISO from ClinVar PMID:16267129
- Spg11 (SPG11 vesicle trafficking associated, spatacsin): ISO from ClinVar PMID:25741868
- Spink1 (serine peptidase inhibitor, Kazal type 1): ISO from ClinVar PMID:10691414
- Sptan1: ISO from ClinVar PMID:25741868
- Stat3 (signal transducer and activator of transcription 3): ISO from ClinVar PMID:25741868
- Stk11 (serine/threonine kinase 11): ISO from ClinVar PMID:24033266
- Sucla2: ISO from ClinVar PMID:25741868
- Synj1: ISO from ClinVar PMID:28492532
- Szt2: ISO from ClinVar PMID:25741868
- Tbck: ISO from ClinVar PMID:25741868
- Tert: ISO from ClinVar PMID:25741868
- Tmem70: ISO from ClinVar PMID:17576681
- Tnf: ISO from CTD PMID:27748297
- Tnfrsf1a: ISO from ClinVar PMID:28492532
- Tp63: ISO from ClinVar PMID:10535733
- Trnt1: ISO from ClinVar PMID:28492532
- Trpv4: ISO from ClinVar PMID:25741868
- Trpv6: ISO from ClinVar PMID:25741868
- Tubb4b: ISO from ClinVar PMID:25741868
- Ugp2: ISO from ClinVar PMID:25741868
- Unc13d: ISO from ClinVar PMID:23840885
- Unc45a: ISO from ClinVar PMID:28492532
- Ush2a: ISO from ClinVar PMID:10729113
- Usp9x: ISO from ClinVar PMID:25741868
- Vars1: ISO from ClinVar PMID:25741868
- Vars2: ISO from ClinVar PMID:25741868
- Vhl: ISO from ClinVar PMID:20351605
- Vps13b: ISO from ClinVar PMID:28492532
- Vrk1: ISO from ClinVar PMID:19646678
- Vwf: ISO from ClinVar PMID:16985174
- Wac: ISO from ClinVar PMID:25741868
- Whrn: ISO from ClinVar PMID:21569298
- Wwox: ISO from ClinVar PMID:28492532

Genes annotated directly: ISO from ClinVar (51):
Ago2 Ank2 Arid1b Ash1l Asxl3 Cachd1 Cacna1d Cacna2d2 Cbl Chd8 Cic Dync1h1 Dyrk1a Ehmt1 Erf Fgfr1 Gabrg2 Gfi1b Gli2 Grin2a Il1rapl1 Kcna1 Kiaa1210 Matr3 Med23
Npr2 Papss1 Pcnt Pomt2 Ppp2r5d Prkce Prps1 Rpl10 Scaf1 Scn2a Scn8a Setd5 Shank3 Sms Stxbp1 Syne4 Tcf4 Tcof1 Tgds Tmlhe Topors Triobp Trrap Tsc1 Wdr81
Zfp292

Identifier: DOID:9003507
Synonyms: Premature Births; Preterm Birth; Preterm Births
Parent terms: is a Premature Obstetric Labor
